Relations of Homo sapiens METTL25B in curated interaction databases, through Pathway Commons

METTL25B interacts with ELAVL1 (BioGRID) [PMID 19322201]; ELOB (BioGRID) [PMID 31253590]; ERF (BioGRID) [PMID 33961781]; PRKN (BioGRID) [PMID 35256949].